Organism: Homo sapiens
Source: Rat Genome Database disease ontology annotations
Further genes annotated only to more specific terms: 739
Evidence codes: EXP inferred from experiment; IDA direct assay

Genes annotated directly (3):
- FKBP5 (FKBP prolyl isomerase 5): EXP from CTD PMID:25115650
- TGFB1 (transforming growth factor beta 1): EXP from CTD PMID:29483653
- HBB (hemoglobin subunit beta): IDA PMID:31401007

Disease: Infant, Newborn, Diseases
Diseases of newborn infants present at birth (congenital) or developing within the first month of birth. It does not include hereditary diseases not manifesting at birth or within the first 30 days of life nor does it include inborn errors of metabolism. Both HEREDITARY DISEASES and METABOLISM, INBORN ERRORS are available as general concepts.
Identifier: DOID:9003548
Synonyms: Neonatal Disease; Neonatal Diseases
Parent terms: is a Congenital, Hereditary, and Neonatal Diseases and Abnormalities
Child terms with annotated genes: umbilical hernia (68); hemolytic disease of the fetus (81); meconium aspiration syndrome (6); asphyxia neonatorum (21); hydrophthalmos (7); neonatal anemia (3); vitamin K deficiency bleeding (1); neonatal diabetes mellitus (18); persistent fetal circulation syndrome (6); congenital toxoplasmosis (1); thanatophoric dysplasia (6); Moebius syndrome (15); benign neonatal seizures (21); Wolman disease (1); cystic fibrosis (106); ichthyosis (78); Rothmund-Thomson syndrome (3); Caffey disease (4); severe combined immunodeficiency (63); Hyperparathyroidism, Neonatal Severe Primary (1); Carnitine Palmitoyltransferase II Deficiency, Lethal Neonatal (1); Neonatal Sepsis (12); Neonatal Hyperbilirubinemia (20); Colic (1); Neonatal Alloimmune Thrombocytopenia (3); Neonatal Pulmonary Hypertension (1); Birth Injuries (1); Premature Infant Diseases (231); Infantile Hypercalcemia (5); Neonatal Hypoglycemia, Simulating Foetopathia Diabetica (44); Meconium Ileus (4); Congenital Hyperinsulinism (8); Neonatal Inflammatory Skin and Bowel Disease (2); congenital nystagmus (43); neonatal abstinence syndrome (6)
